Gene list: PMC2965092-pone.0013658.s001.xls-Liangos SOM Table1-GeneName GRHL3
Species: Homo sapiens
Database: Enrichr library Rummagene transcription factors
Study: PMC2965092
Set type: gene sets mined from supplementary tables of open-access papers
Resource: https://rummagene.com/

Genes (556):
MTARC1, MCEMP1, NLRC4, PNMA1, RABGEF1, HIF1A, CDKN1C, RBM4B, ACSL1, PSEN1, PHC2, ZNF438, HEBP2, CD55, REPIN1, BUB3, SUMF2, GPR132, PPM1G, AREG, ABHD14B, SLC38A2, ZNF394, LIN7A, CX3CR1,
S1PR5, RBBP7, NOB1, NSUN7, PLK3, LILRA5, TECR, S100A8, PFKM, SSRP1, RPL18, SCCPDH, VNN1, SAMSN1, ACOX2, HMGB2, RASA2, GPR84, PECR, FRMD4B, CASP6, CA4, ABHD14A, OSM, PRMT1,
NIN, HVCN1, SNAP47, MAPK14, ITGB1, ZFP36, ATP8B2, SLC26A6, DDX51, B3GNT5, SNX13, PRSS33, CRY2, ALG1L2, LRIG1, SIPA1L2, TLR8, TLE5, LDAF1, NIPAL3, NOL6, LDHA, CTSC, TMEM88, SLC36A4,
TMEM38A, SLC2A14, SH3GLB1, IL18RAP, SFXN5, COL14A1, SUSD3, CST7, IRAK3, SCRN1, NAP1L1, CD5, ESYT1, HSD17B12, OLAH, SEMA4C, TNFRSF12A, NUDCD3, PLCH2, RUSF1, TP53I11, GADD45A, PGM1, MAFG, ST6GALNAC6,
HADH, IMPDH2, CXCR3, MAP4K1, CYB561A3, PSMD12, APBA2, SLC27A3, TUBB, IL2RB, PARP1, SERPINB8, PEBP1, PRG2, RFTN1, B3GNT2, UPP1, FOLR2, GEMIN4, FOLR3, AKR1B1, FLOT2, PLD1, GCNT1, DACH1,
DERL2, ANKS1A, SAP30L, TRAC, RASGRP1, GALNT14, NXT1, GCLM, PPP1R9B, PDZD8, ITPKC, SLA, SH3BP5, DGCR6L, SLC11A1, STK17B, LYSMD2, MAGED2, CD6, FARS2, PPP3CC, KIF5B, TRAF2, MMP9, AGFG1,
GYG1, MAGED1, GGT2P, SLC35F5, GPR160, EFNB1, MEF2A, TOB1, CUX1, PDPK1, PLXNC1, USP11, NUB1, ECHDC3, LIG1, MFNG, CARD11, DYRK2, SRPK1, IER3, CKAP4, PFKFB2, PTX3, CDC40, TRIM28,
CARD6, IDO1, RHOF, RAB8B, GTPBP6, GGT1, ASPH, RAB27A, C1QB, PHF21A, PYGO2, CD63, RHOC, IL21R, IL10RB, COLGALT1, TNFAIP6, IMP3, GLT1D1, KLHL2, PPP4R2, RLIM, TCF7, ANKRD22, BCL6,
CSK, IL18R1, TMEM120A, GRK5, TRAPPC6A, RETN, CEBPB, RNASE3, FAM20A, SPN, UGCG, ATP11A, TMEM204, ARG1, PTPN22, GOT2, SLC2A3, HIPK2, S100A6, EXOC6, ECHS1, TRA, ADA, NR2C2AP, FBXO30,
FANCG, SMAD3, PASK, GGTLC3, SULT1B1, CCNH, FBXO38, FGD4, TMED5, MSL3, ARHGEF17, ZNF664, PSME1, C1QA, TBC1D7, ITGB7, LTBP4, TFF3, ARRDC2, INPP4B, ITGAM, LRFN3, SLC49A4, PTEN, NOA1,
DDAH2, RPUSD2, FBXL5, SLC1A3, GGTLC2, HGF, SLC51A, SNU13, PCMT1, TLR4, ISLR2, TLR5, SAMD8, RUNX3, KIF22, TDP1, RASGEF1A, MSRA, ST6GALNAC3, SYTL3, ARL11, DHRS3, MXD3, SIT1, TRIB1,
NR1H3, PADI4, FCMR, ABCF1, CHD7, DBNDD2, TYSND1, NLE1, OLIG1, ARL4C, DTX3, CDK6, BIN1, PRKCQ, MAP4K4, SPOCK2, PGD, HSD17B8, CFAP20, KIF1B, AGTPBP1, RNASE2, DOK3, METTL9, POLRMT,
VEGFB, NEIL1, HPS4, NLRP12, OPLAH, HIBADH, TMEM33, SLC25A40, ATIC, PDSS1, BCLAF3, PSTPIP2, GRB10, KCNE1, CD247, EVL, DNPEP, TAF6, CCDC47, PJA1, KLHL8, HK3, GYS1, PKNOX1, BST1,
TCF3, CDC25B, NPRL2, FKBP9, HDAC4, MTMR6, AIP, NFKBIA, LCK, RFLNB, SBF2, TUBA4A, FAM110A, SERPINB1, SDHAF3, BCL3, CSNK1D, SKAP1, MS4A4A, PGK1, CBR1, ZNF395, SHMT2, BMX, MORC2,
KMT5A, TBC1D9, SLCO4C1, NIBAN1, BNIP2, SOCS3, FAR1, MCM3, ADGRG5, DDX59, S100A9, PHF20L1, MGAM, NAIP, ADGRG3, FBXW2, TMEM70, ICAM2, PRPF38A, CD81, NUP58, NDUFAF7, TRPM2, CEBPD, TSEN54,
OSCAR, TRMT6, RFX2, PXK, ZBTB4, SLC22A7, PDPK2P, CR1L, BCL2A1, GOLGA2, GGT3P, ETS2, CHERP, FBXO28, FBXL16, VPS54, RGR, ADCY4, QSOX1, ERLIN1, FPR1, RIT1, TSHZ3, ANXA3, SLAMF1,
FLOT1, MS4A4E, DYSF, CSGALNACT2, F12, PFKFB3, OTULINL, CTSF, TMEM63A, SAT1, SAR1B, ADAM9, BCL11B, BBC3, PTPRCAP, GALT, CDK5RAP2, PGLYRP1, ALMS1, CREM, CIRBP, FKBP5, G0S2, RRAS, OSBPL9,
ARID5A, CYP1B1, SLC37A3, POLE3, GPR183, BAZ1A, THAP4, DBP, FHIP2A, DPY19L3, DGCR6, RIF1, NAMPT, EEIG1, ALG1, SLC9D1, MRPL49, PLEKHF1, COQ4, TBX21, NTNG2, TDRD9, LSM4, KDM2B, MXD4,
ZAP70, IL1RAP, BIN3, RP2, NCBP3, SLC8A1, MLLT6, DCAF10, TMEM165, IFNGR1, PBXIP1, STRN3, PELI1, SPTLC2, MAP2K6, WDFY3, ALOX5AP, WDR74, RTN1, MTMR3, MAEA, VPS37A, MAN1C1, PPARG, ZDHHC17,
ROCK1, CNIH4, NELFCD, GCA, FAM53B, ECI2, F5, CHST12, CHST14, ARL8A, ATP11B, RIPOR1, ADRB2, LFNG, CPEB4, AP1G1, TRIM25, IL4R, IVNS1ABP, APMAP, CD177, URGCP, SLC22A15, MCTP2, NFATC1,
STAT4, KLF6, CD96, PRDM5, CRISP2, RNF135, CLEC4E, CABIN1, IFT172, SCLY, ATP9A, LTB4R, TMEM109, LAT, IL1R2, LAMB3, ZDHHC20, CAB39, DAXX, B4GALT4, ABHD13, RHOH, GAPDH, PYGL, ZDHHC3,
NTHL1, MAP3K14, ACSL3, PCNX1, E2F3, CUTA, GGTLC1, DCP2, CYB561, MCTP1, CPD, PHTF1, MYO5A, RBM3, ATP6V1C1, MRPS27, AQP9, KBTBD7, CAD, APAF1, CLEC4D, WBP4, CHMP7, ESYT2, PXYLP1,
TMCC3, SLC44A1, CR1, CLIC1, PLB1, ZNF281
